increased or absent threshold for auditory brainstem response
Rattus norvegicus, Rat Genome Database, Mammalian Phenotype annotations

increase in the value at which one or more sound frequencies or broadband clicks first elicits a recordable response generated by electrical activity of neurons in the ascending auditory system, or complete lack of a recordable response at any frequency or broadband click

Identifier: MP:0011967
Parent terms: is a abnormal auditory brainstem response

Genes whose perturbation gives this phenotype (1):
- Kcnq1 (potassium voltage-gated channel subfamily Q member 1): PMID:16368876
